Organism: Homo sapiens
Source: ChEA3 tissue library, adipose
Content: genes co-expressed with the factor in samples of this tissue

Co-expressed genes (300):
FAM86EP, ZSCAN12P1, PARP4P2, GAPDHP2, RP11-832N8.1, RPL3P8, KB-67B5.12, FTLP3, AL353662.1, RP11-196I18.3, EIF3LP2, RPL7AP64, CTU2, GAPDHP33, VENTXP4, KCNIP4, C10orf95, UTS2, NSUN6, CSTL1, SERPINE3, SERINC4, RP11-110J1.2, BHLHE22, RP11-124D2.7,
ALDH8A1, C17orf107, FGF9, ASGR1, TESK2, GBA1LP, ZKSCAN4, SIGLEC7, GPATCH3, RPL6P27, CLBA1, CHRNB2, ADRA2B, ZSCAN21, PPBP, BTBD10, KLC3, FRMPD1, NDUFC2-KCTD14, ZNF85, CSNK2A3, RP11-804M7.1, EEF1AKMT1, CENPI, SUV39H2,
BCL2L11, ZCCHC4, RPL19P14, PTPRT, C8orf44, SPP2, LUZP2, OTUD3, IL12RB1, ZNG1B, PDZK1, GLIPR1L2, MIEF2, WDR59, SYMPK, ANKMY1, AP4M1, ZNF518B, MTND5P11, NUTM2D, ZNF277, TSNARE1, RNF8, COMMD3-BMI1, METTL2B,
TRAPPC14, RP5-862P8.2, HMGN5, NSMCE3, POC1B-GALNT4, RPA3, EPC2, FBH1, PDCL3, ABHD17B, MCAT, INTS7, L3MBTL4, CTR9, ZNF829, ZNF398, ANKAR, NAPB, FGF11, FOXJ2, AC010886.2, GTF2B, RPSAP48, IFT22, PIGB,
RAB27B, PGAP3, DNM1P46, RPS6KA1, NEUROD2, PSMG1, RAB29, SELENOK, POMK, BRIX1, DHX38, TEX2, DCAF10, KLHL27, ZNF320, FAM184B, NAMPTP1, YOD1, ZACN, SH3BP1, ELP4, DNAJC17, C16orf89, ZNRF1, ADAT1,
ITGA2B, EXOC6, RP1-283E3.4, SNRNP35, TRIM13, C3orf70, TUBB1, HGH1, RUNX1, PIGV, ZNF548, LAMC2, CFAP68, PLAG1, GRK6, C1orf216, GREB1, UBE2Q2P1, CTNS, ANP32A, NFKBIE, CEP57L1, PEX11B, HSPBAP1, RSPH3,
C19orf25, PTPN6, C2orf92, MAGEH1, PEX16, RHOF, TOGARAM2, SLC45A4, H2BC9, TIAM1, ZNF518A, ZC2HC1A, XTBD1, C17orf58, RP11-154D6.2, CLEC12A, MATK, MITF, KCNJ5, SAMTOR, TRIP4, TRIM25, TRMT44, CRIPT, LINC02693,
TTL, POC1B, TOPORS, DCTN5, ASCC1, P2RY13, AARSD1, HOXD8, GMPPB, TENT5C, UMPS, TUFT1, NABP2, POFUT4, HLA-L, DNTTIP2, CLCN5, KAT14, C11orf98, SRRM4, GRAP2, SPPL2B, SESN1, ZNF226, RAB3D,
NUDCD2, ZNF710, EPB41L5, LDLRAD3, MZT2A, PPP1R13L, NANS, TRPT1, IFFO2, CCDC9B, H2AC18, POU5F2, TXNDC16, BMAL2, H4C16, NUP93, SLC37A4, LRRC14, STXBP2, ELP3, AP2A2, GCM1, UNC13D, PRR14L, ANO8,
ING1, RP11-488C13.1, C12orf57, TMC5, CTBS, DNAH1, ZNF571, CCDC57, PPARGC1B, SLCO2A1, SLC2A13, MAP2K3, AIMP2, NLK, ZNF121, TNKS2, MCUB, ACAP3, ARPIN-AP3S2, MYO10, WHAMM, RBM12B, TMEM222, SLC35B1, AHCYL2,
TXNDC9, STK25, RBM15, C5orf24, AMDHD2, PAQR5, B4GALT7, WBP1, RPL13, EEIG1, TMEM9B, NLN, TSSC2, PIGA, GGH, TPTEP1, USP6NL, LACTB, INO80, CASP2, MT1G, DERL2, AC027612.6, RANBP10, UBE2V1,
TGFBRAP1, DDB2, AHR, USP10, FBXO48, CH17-385C13.2, DUSP5, RRP1B, CRYBB2P1, SLC25A32, TTC28, SETP5, HERPUD2, SUPT20H, SNRPA, RIN3, DUSP22, TRUB1, CEP295, KIFBP, PQBP1, EBPL, NDUFS7, MEPCE, TCTN1

Transcription factor: HOXA1 (homeobox A1)
